microRNA: cfa-miR-106a
Species: Canis lupus familiaris
Database: miRDB v6.0
Method: targets predicted by MirTarget, scored from 50 to 100; a score above 80 is most likely real

Predicted targets, score 80 to 90 (51):
- ANK2 (ankyrin 2)
- ARHGAP30 (Rho GTPase activating protein 30)
- ARID4B (AT-rich interaction domain 4B)
- C1QTNF7 (C1q and TNF related 7)
- CDS1 (CDP-diacylglycerol synthase 1)
- CHRM2 (cholinergic receptor muscarinic 2)
- CNOT6L (CCR4-NOT transcription complex subunit 6 like)
- COL21A1 (collagen type XXI alpha 1 chain)
- CUX2 (cut like homeobox 2)
- DCAF6 (DDB1 and CUL4 associated factor 6)
- DPP8 (dipeptidyl peptidase 8)
- E2F2 (E2F transcription factor 2)
- FBXL3 (F-box and leucine rich repeat protein 3)
- FNDC3A (fibronectin type III domain containing 3A)
- GABRE (gamma-aminobutyric acid type A receptor subunit epsilon)
- HP1BP3 (heterochromatin protein 1 binding protein 3)
- KPNA2 (karyopherin subunit alpha 2)
- KREMEN1 (kringle containing transmembrane protein 1)
- LAMA3 (laminin subunit alpha 3)
- LMO3 (LIM domain only 3)
- LRAT (lecithin retinol acyltransferase)
- MON1B (MON1 homolog B, secretory trafficking associated)
- MOSPD2 (motile sperm domain containing 2)
- MTUS1 (microtubule associated scaffold protein 1)
- MYRF (myelin regulatory factor)
- NFYA (nuclear transcription factor Y subunit alpha)
- OLFM3 (olfactomedin 3)
- PLAGL2 (PLAG1 like zinc finger 2)
- PPHLN1 (periphilin 1)
- PPP6C (protein phosphatase 6 catalytic subunit)
- PSD3 (pleckstrin and Sec7 domain containing 3)
- PTPN4 (protein tyrosine phosphatase non-receptor type 4)
- RICTOR (RPTOR independent companion of MTOR complex 2)
- RRS1 (ribosome biogenesis regulator 1 homolog)
- RSF1 (remodeling and spacing factor 1)
- SAR1B (secretion associated Ras related GTPase 1B)
- SCEL (sciellin)
- SLC4A5 (solute carrier family 4 member 5)
- SNX13 (sorting nexin 13)
- SPOP (speckle type BTB/POZ protein)
- TFAP4 (transcription factor AP-4)
- TMEM170B (transmembrane protein 170B)
- TMTC2 (transmembrane O-mannosyltransferase targeting cadherins 2)
- TRIP11 (thyroid hormone receptor interactor 11)
- TSEN34 (tRNA splicing endonuclease subunit 34)
- TSTD1 (thiosulfate sulfurtransferase like domain containing 1)
- TTPAL (alpha tocopherol transfer protein like)
- TWF1 (twinfilin actin binding protein 1)
- VLDLR (very low density lipoprotein receptor)
- WDR1 (WD repeat domain 1)
- ZNRF3 (zinc and ring finger 3)

Predicted targets, score 90 to 100 (22):
ZBTB11, DCDC2, INO80D, ZNF800, POLQ, IRF2, TET2, HCFC2, TXNIP, AMACR, NR2C2, MPC1, ZNF827, ZBTB41, ZBTB26, YOD1, RAB39A, CNOT6, HECTD2, PARP8, ZNF367, SLC49A4

Transcript models since retired from RefSeq, score 80 or more (101):
XM_014110868, XM_861457, XM_014118067, XM_005621998, XM_014110883, XM_005618571, XM_014121441, XM_014120004, XM_014121426, XM_014106497, XM_536364, XM_005623708, XM_014121602, XM_014119108, XM_014116466, XM_014120399, XM_844324, XM_005622295, XM_005637097, XM_014120003, XM_014121440, XM_848443, XM_014110875, XM_014119912, XM_014106297,
XM_849744, XM_005636968, XM_005638070, XM_005626285, XM_014120006, XM_014113124, XM_014114659, XM_014109891, XM_005626866, XM_005633820, XM_005629998, XM_014114868, XM_014110122, XM_014120134, XM_005621999, XM_014120395, XM_845564, XM_014109904, XM_014110121, XM_014121537, XM_005636401, XM_005638071, XM_014120480, XM_014106891, XM_005640572,
XM_005617865, XM_014106296, XM_014117387, XM_014109467, XM_005627706, XM_003432618, XM_005636971, XM_538412, XM_014114867, XM_014120005, XM_014118068, XM_014110863, XM_005631906, XM_014113128, XM_014119521, XM_846698, XM_014108042, XM_540977, XM_005618573, XM_014114658, XM_005620672, XM_003433555, XM_541002, XM_014109902, XM_005631709,
XM_005627705, XM_014109901, XM_014110123, XM_005636974, XM_014107829, XM_005621996, XM_005638069, XM_005630391, XM_014119913, XM_014110120, XM_005624327, XM_005627304, XM_534537, XM_014118069, XM_005615907, XM_014107830, XM_014109909, XM_005630146, XM_014113126, XM_005637103, XM_014112800, XM_005629647, XM_005634919, XM_014106298, XM_005638154,
XM_014111020
